Gene list: PMC3023804-pone.0016344.s008.xls-S3 High Confidence PPAR Peaks-Primary Gene ID PPARA
Species: Homo sapiens
Database: Enrichr library Rummagene transcription factors
Study: PMC3023804
Set type: gene sets mined from supplementary tables of open-access papers
Resource: https://rummagene.com/

Genes (264):
ABCD2, ABR, ACAA2, ACSL3, ACSL5, ADGRB2, ADNP, AHCYL1, AK3, AK9, ANGPTL4, ANXA1, AP3S2, APH1B, ARFRP1, ASB7, ASS1, ATXN2, AUTS2, BANP, BCL9L, BET1L, BIRC7, CACUL1, CAPZA3,
CAT, CCDC18, CDK8, CFAP99, CHERP, CIAO3, CLDN15, CLEC16A, COQ5, CPT1A, CPT1B, CPT2, CRLS1, CSNK1G2, CSTF2T, CTBS, CTNNBL1, CTU1, CWF19L2, CYRIB, DCAF8, DDI2, DGCR8, DLAT, DLC1,
DLG4, DMAC1, DNAAF5, DNAH14, DNAH5, DOCK4, DRAM2, DRC3, DYNLT1, E4F1, ECH1, EED, EIF3D, ELOC, ELP3, EMC8, EPRS1, ERP44, ETFA, ETFB, FAAP100, FAF1, FAM227B, FERMT2, FKBP15,
FKTN, FOXL1, FSIP1, GALNT6, GIT2, GLP2R, GNAL, GPR137, GRHL3, GUCD1, GUSB, H1-2, H4C1, H4C11, H4C12, H4C13, H4C14, H4C15, H4C16, H4C2, H4C3, H4C4, H4C5, H4C6, H4C8,
H4C9, HADHB, HAX1, HDGF, HIKESHI, HMGCS2, HS6ST1, HSD17B12, HSD17B4, HSDL2, IFFO2, IMPA2, ISCA1, ISYNA1, ITFG1, ITGB6, JRK, KCNN3, KIAA2013, KIFBP, KLC1, KLF10, KLF11, KLHDC9, KLHL35,
KRT7, LASP1, LBH, LEO1, LETMD1, LMTK3, LPCAT3, LRRCC1, LUC7L, MADCAM1, MAF1, MAP1LC3B, MAP1LC3B2, MAP2, MBP, MCTP2, MFSD1, MGAT4B, MLYCD, MMD, MOK, MPI, MRFAP1, MRFAP1L1, MRPL24,
MRPL34, MRPS25, MTIF3, MYO18A, NAA20, NAA30, NAALADL2, NCOA5, NCOR2, NDUFA2, NEURL4, NEXN, NF1, NFATC3, NFIC, NFYA, NOAZFP, NR2C1, NUDT13, NUDT9, OXSR1, PANK4, PBRM1, PDE1A, PDE4B,
PDSS2, PGLYRP4, PHAF1, PI4KB, PIK3IP1, PITPNM2, PKN2, PLIN1, PLIN2, PPIF, PPP1R12C, PPP5C, PRELID3B, PRPF31, PSMB6, PTCD1, PTDSS2, PTRH2, PYY, PYY3, RAD52, RCOR1, RNASEH2C, RNF111, RNF223,
RPS16, RPS3A, SAXO6, SCAF1, SCRIB, SEC61A1, SHKBP1, SLC25A18, SLC25A20, SLC38A4, SLC7A6OS, SLCO3A1, SNAPC4, SPIDR, SPNS3, SRP68, STRA6, STXBP2, SURF6, TAF5, TAFAZZIN, TALDO1, TARBP2, TBC1D8, TBX15,
TBX6, TGDS, TIMP4, TMEM135, TMTC3, TNFRSF1A, TNPO3, TOMM7, TRAF3IP2, TRIM25, TSPAN4, TTC33, TTI2, TUBE1, TUT1, UCP3, UROS, UTP25, VAMP8, VKORC1, VOPP1, WDFY2, WDR7, WSB2, ZC3H15,
ZCCHC24, ZCCHC8, ZEB1, ZMAT2, ZMIZ1, ZMYND8, ZNF354A, ZNF354C, ZNF367, ZNF444, ZNHIT1, ZNHIT6, ZSWIM9, ZZEF1
